Organism: Mus musculus
Source: TFLink, small-scale evidence

Targets (12):
- Alpl (alkaline phosphatase, liver/bone/kidney): inferred by curator [TRRUST]; PMID 29087512, 18287524
- Bglap2 (bone gamma-carboxyglutamate protein 2): inferred by curator [TRRUST]; PMID 29087512, 18287524
- Ccna2 (cyclin A2): inferred by curator [TRRUST]; PMID 29087512, 10891368
- Col1a2 (collagen, type I, alpha 2): inferred by curator [TRRUST]; PMID 16126788, 29087512
- Il10 (interleukin 10): inferred by curator [TRRUST]; PMID 24723679, 29087512
- Lipe (lipase E, hormone sensitive type): inferred by curator [TRRUST]; PMID 29087512, 16234270
- Runx2 (runt related transcription factor 2): inferred by curator [TRRUST]; PMID 29087512, 18287524
- Spi1 (Spi-1 proto-oncogene): inferred by curator [TRRUST]; PMID 29087512, 15616565
- Tcf3 (transcription factor 3): inferred by curator [TRRUST]; PMID 15663361, 29087512
- Tcf7l1 (transcription factor 7 like 1 (T cell specific, HMG box)): inferred by curator [TRRUST]; PMID 15663361, 29087512
- Tpt1 (tumor protein, translationally-controlled 1): inferred by curator [TRRUST]; PMID 29087512, 16428453
- Zbtb16 (zinc finger and BTB domain containing 16): inferred by curator [TRRUST]; PMID 29087512, 19723763; inferred by curator [TRRUST]; PMID 29087512, 19723763

Transcription factor: Id2 (inhibitor of DNA binding 2)
